# Satb1 (special AT-rich sequence binding protein 1)

Organism: Mus musculus
Source: TransmiR v3, ChIP-seq

Level 1: binding at a predicted promoter (150):
mmu-let-7c-1, mmu-mir-101c, mmu-mir-103-2, mmu-mir-106a, mmu-mir-106b, mmu-mir-1190, mmu-mir-1191a, mmu-mir-12180, mmu-mir-12187, mmu-mir-12191, mmu-mir-12197, mmu-mir-12201, mmu-mir-12202, mmu-mir-12206, mmu-mir-129-2, mmu-mir-138-2, mmu-mir-145b, mmu-mir-146b, mmu-mir-151, mmu-mir-1668, mmu-mir-17, mmu-mir-1892, mmu-mir-18a, mmu-mir-18b, mmu-mir-1906-1,
mmu-mir-191, mmu-mir-1933, mmu-mir-1934, mmu-mir-1936, mmu-mir-1945, mmu-mir-1946b, mmu-mir-1962, mmu-mir-1969, mmu-mir-1970b, mmu-mir-1970c, mmu-mir-19a, mmu-mir-19b-1, mmu-mir-19b-2, mmu-mir-20a, mmu-mir-20b, mmu-mir-2136, mmu-mir-21c, mmu-mir-23a, mmu-mir-24-2, mmu-mir-25, mmu-mir-27a, mmu-mir-28a, mmu-mir-3059, mmu-mir-3063, mmu-mir-3075,
mmu-mir-3110, mmu-mir-350, mmu-mir-363, mmu-mir-3965, mmu-mir-3968, mmu-mir-425, mmu-mir-449a, mmu-mir-449b, mmu-mir-449c, mmu-mir-484, mmu-mir-497b, mmu-mir-509, mmu-mir-5103, mmu-mir-5104b, mmu-mir-5119, mmu-mir-5128, mmu-mir-5135, mmu-mir-5616, mmu-mir-5620, mmu-mir-5627, mmu-mir-599, mmu-mir-6236, mmu-mir-6335, mmu-mir-6347, mmu-mir-6349,
mmu-mir-6350, mmu-mir-6351, mmu-mir-6357, mmu-mir-6358, mmu-mir-6366, mmu-mir-6373, mmu-mir-6374, mmu-mir-6379, mmu-mir-6399, mmu-mir-6409, mmu-mir-6411, mmu-mir-6481, mmu-mir-670, mmu-mir-677, mmu-mir-680-1, mmu-mir-688, mmu-mir-690, mmu-mir-6908, mmu-mir-691, mmu-mir-6912, mmu-mir-6924, mmu-mir-6928, mmu-mir-6936, mmu-mir-6943, mmu-mir-695,
mmu-mir-6957, mmu-mir-6980, mmu-mir-6981, mmu-mir-6982, mmu-mir-6986, mmu-mir-6991, mmu-mir-7007, mmu-mir-7012, mmu-mir-7015, mmu-mir-702, mmu-mir-7020, mmu-mir-7023, mmu-mir-7039, mmu-mir-7055, mmu-mir-706, mmu-mir-7067, mmu-mir-7080, mmu-mir-7088, mmu-mir-709, mmu-mir-7094-1, mmu-mir-710, mmu-mir-713, mmu-mir-7216, mmu-mir-7220, mmu-mir-7224,
mmu-mir-7227, mmu-mir-762, mmu-mir-7656, mmu-mir-7658, mmu-mir-7666, mmu-mir-7671, mmu-mir-7673, mmu-mir-7681, mmu-mir-7687, mmu-mir-7688, mmu-mir-770, mmu-mir-7b, mmu-mir-8090, mmu-mir-8099-1, mmu-mir-8105, mmu-mir-8109, mmu-mir-8111, mmu-mir-8113, mmu-mir-8120, mmu-mir-874, mmu-mir-875, mmu-mir-92a-1, mmu-mir-92a-2, mmu-mir-93, mmu-mir-99a

Level 2: binding at a promoter supported by high-throughput data (196):
mmu-mir-6359, mmu-mir-7036a, mmu-mir-1966, mmu-mir-1958, mmu-mir-1898, mmu-mir-5622, mmu-mir-3087, mmu-mir-7031, mmu-mir-7219, mmu-mir-7650, mmu-mir-7016, mmu-mir-1960, mmu-mir-5623, mmu-mir-6951, mmu-mir-1843b, mmu-mir-207, mmu-mir-7036b, mmu-mir-181a-2, mmu-mir-342, mmu-mir-7054, mmu-mir-6990, mmu-mir-6942, mmu-mir-671, mmu-mir-6946, mmu-mir-7682,
mmu-mir-362, mmu-mir-5121, mmu-mir-8092, mmu-mir-5125, mmu-mir-6516, mmu-mir-148b, mmu-mir-1931, mmu-mir-7663, mmu-mir-6931, mmu-mir-128-2, mmu-mir-7042, mmu-mir-491, mmu-mir-3076, mmu-mir-8119, mmu-mir-6418, mmu-mir-1967, mmu-mir-1930, mmu-mir-30e, mmu-mir-7002, mmu-mir-6925, mmu-mir-6932, mmu-mir-8108, mmu-mir-7665, mmu-mir-150, mmu-mir-1938,
mmu-mir-3101, mmu-mir-3092, mmu-mir-8112, mmu-mir-6922, mmu-mir-140, mmu-mir-30c-1, mmu-mir-30d, mmu-mir-29b-1, mmu-mir-5098, mmu-mir-7089, mmu-mir-6905, mmu-mir-6979, mmu-mir-7065, mmu-mir-3473d, mmu-mir-7081, mmu-mir-3068, mmu-mir-7009, mmu-mir-7655, mmu-mir-3960, mmu-mir-8098, mmu-mir-6968, mmu-mir-142a, mmu-mir-31, mmu-mir-7079, mmu-mir-7024,
mmu-mir-7019, mmu-mir-5619, mmu-mir-26b, mmu-mir-1249, mmu-mir-1982, mmu-mir-6898, mmu-mir-6948, mmu-mir-8118, mmu-mir-6993, mmu-mir-6920, mmu-mir-719, mmu-mir-3112, mmu-mir-7675, mmu-mir-7064, mmu-mir-697, mmu-mir-24-1, mmu-mir-877, mmu-mir-6541, mmu-mir-23b, mmu-mir-7674, mmu-mir-7013, mmu-mir-6999, mmu-mir-8107, mmu-mir-532, mmu-mir-7049,
mmu-mir-3473e, mmu-mir-1893, mmu-mir-5133, mmu-mir-3473g, mmu-mir-331, mmu-mir-466q, mmu-mir-6900, mmu-mir-219b, mmu-mir-7022, mmu-mir-7238, mmu-mir-101b, mmu-mir-27b, mmu-mir-5106, mmu-mir-3064, mmu-mir-6967-1, mmu-mir-29a, mmu-mir-7026, mmu-mir-568, mmu-mir-1927, mmu-mir-6998, mmu-mir-6994, mmu-mir-7648, mmu-mir-181b-1, mmu-mir-6916, mmu-mir-7670,
mmu-mir-223, mmu-mir-7053, mmu-mir-6899, mmu-mir-1306, mmu-mir-664, mmu-mir-6955, mmu-mir-6921, mmu-mir-6897, mmu-mir-29b-2, mmu-mir-1198, mmu-mir-1950, mmu-mir-1907, mmu-mir-7008, mmu-mir-8106, mmu-mir-155, mmu-mir-32, mmu-mir-186, mmu-mir-3569, mmu-mir-7061, mmu-mir-8102, mmu-mir-6992, mmu-mir-7058, mmu-mir-7075, mmu-mir-6958, mmu-mir-7669,
mmu-mir-7672, mmu-mir-3084-1, mmu-mir-181b-2, mmu-mir-343, mmu-mir-5621, mmu-mir-500, mmu-mir-8097, mmu-mir-1929, mmu-mir-29c, mmu-mir-8103, mmu-let-7g, mmu-mir-3473f, mmu-mir-5618, mmu-mir-6933, mmu-mir-7668, mmu-mir-7090, mmu-mir-721, mmu-mir-7028, mmu-mir-3618, mmu-mir-7037, mmu-mir-7038, mmu-mir-6962, mmu-mir-3060, mmu-mir-8101, mmu-mir-7646,
mmu-mir-6904, mmu-mir-7021, mmu-mir-3062, mmu-mir-704, mmu-mir-188, mmu-mir-1839, mmu-mir-5122, mmu-mir-6907, mmu-mir-6947, mmu-mir-6387, mmu-mir-2861, mmu-mir-7647, mmu-mir-6952, mmu-mir-6538, mmu-mir-103-1, mmu-mir-181a-1, mmu-mir-7027, mmu-mir-1955, mmu-mir-5123, mmu-mir-501, mmu-mir-6967-2
